Transcription factor: Pthlh (parathyroid hormone-like peptide)
Species: Mus musculus
Database: TFLink, small-scale evidence

Targets (2):
- Ccnd1 (cyclin D1): inferred by curator [TRRUST]; PMID 17501623, 29087512
- Cdk1 (cyclin dependent kinase 1): inferred by curator [TRRUST]; PMID 17501623, 29087512
